G1 to G0 transition
Candida albicans SC5314, Gene Ontology annotations

A cell cycle arrest process that results in arrest during G1 phase, whereupon the cell enters a specialized resting state known as G0 or quiescence.

Identifier: GO:0070314
Synonyms: establishment of cell quiescence; G1/G0 transition
Parent terms: is a cell cycle process
Aspect: biological process
Evidence codes: IEA electronic annotation

Genes annotated directly (1):
- GCN2 (serine/threonine-protein kinase): acts upstream of or within, IEA
